Organism: Homo sapiens
Source: Enrichr library PFOCR Pathways 2023
Set type: genes read from a pathway figure of a published paper
Resource: https://pfocr.wikipathways.org/

Genes (11):
- FASN (fatty acid synthase)
- G6PD (glucose-6-phosphate dehydrogenase)
- G6PDX
- GLS (glutaminase)
- GLUD1 (glutamate dehydrogenase 1)
- LDHA (lactate dehydrogenase A)
- ME1 (malic enzyme 1)
- PGD (phosphogluconate dehydrogenase)
- PHGDH (phosphoglycerate dehydrogenase)
- PSAT1 (phosphoserine aminotransferase 1)
- TKT (transketolase)

Set: PMC5359687 F1
Study: PMC5359687
